HP_UPPER_LIMB_HYPERTONIA
Homo sapiens, MSigDB 2026.2.Hs, Human Phenotype Ontology

Upper limb hypertonia. Increased muscle tone observed in the arms of the affected person. [https://orcid.org/0000-0002-6670-9157, PMID:21642056]

Exact source: HP:0200049

Members (13):
CLDN11, INPP4A, MTPAP, RBSN, SCO2, SEPSECS, SPG7, TSEN15, TSEN2, TSEN34, TSEN54, TUBA4A, VPS37A
